Organism: Homo sapiens
Source: LncTarD

Negatively regulated targets (1):
- CCSlnc362: Colorectal cancer, cell proliferation(-);cell cycle(-);apoptosis process(+); PMID 30518759

Regulator (lncRNA or gene): MIR4658 (microRNA 4658)
